Curated Gene Ontology annotations of one organism
Evidence codes: ISS sequence or structural similarity

mitochondrial inner membrane (cellular component, GO:0005743)
- mt-cyb (Cytochrome b): located in, ISS

Organism: Pethia conchonius
